# Echovirus 9 strain Barty VP4

Organism: Homo sapiens
Source: Enrichr library Virus-Host PPI P-HIPSTer 2020
Set type: human proteins that interact, or are predicted to interact, with a virus or viral protein
Resource: http://phipster.org/

Genes (17):
ACTA1, SRC, STAT1, SQSTM1, NMT1, CXADR, GRB2, VCAM1, ATM, ACTB, HLA-DMA, STAT3, UBD, CUL3, PFAS, UBC, B2M
